Gene set: Polysomnography
Species: Homo sapiens
Database: Harmonizome dataset DisGeNET Gene-Phenotype Associations
Link: https://www.disgenet.org/browser/0/1/0/C0162701
Set type: phenotype
Association: gene-phenotype associations curated from genetic association studies
Measurement: genetic association by data aggregation from genome-wide association and other genetic association studies

Genes (103):
- CACNA2D1 (calcium voltage-gated channel auxiliary subunit alpha2delta 1)
- GPC5 (glypican 5)
- KMO (kynurenine 3-monooxygenase)
- HBD (hemoglobin subunit delta)
- ITPR1 (inositol 1,4,5-trisphosphate receptor type 1)
- PLEKHS1 (pleckstrin homology domain containing S1)
- CDH4 (cadherin 4)
- APOA5 (apolipoprotein A5)
- PATJ (PATJ crumbs cell polarity complex component)
- C2CD4C (C2 calcium dependent domain containing 4C)
- ABO (ABO, alpha 1-3-N-acetylgalactosaminyltransferase and alpha 1-3-galactosyltransferase)
- FBXL7 (F-box and leucine rich repeat protein 7)
- TSEN34 (tRNA splicing endonuclease subunit 34)
- SNRK (SNF related kinase)
- PPP1R12B (protein phosphatase 1 regulatory subunit 12B)
- ANO10 (anoctamin 10)
- CCDC33 (coiled-coil domain containing 33)
- PDE4D (phosphodiesterase 4D)
- SLC4A1 (solute carrier family 4 member 1 (Diego blood group))
- PAK6 (p21 (RAC1) activated kinase 6)
- AGMO (alkylglycerol monooxygenase)
- SPOCK3 (SPARC (osteonectin), cwcv and kazal like domains proteoglycan 3)
- UGT2B7 (UDP glucuronosyltransferase family 2 member B7)
- RABL3 (RAB, member of RAS oncogene family like 3)
- CACNB2 (calcium voltage-gated channel auxiliary subunit beta 2)
- WDPCP (WD repeat containing planar cell polarity effector)
- ICA1 (islet cell autoantigen 1)
- OPN3 (opsin 3)
- SIPA1L1 (signal induced proliferation associated 1 like 1)
- CLEC16A (C-type lectin domain containing 16A)
- ARHGEF3 (Rho guanine nucleotide exchange factor 3)
- TENM4 (teneurin transmembrane protein 4)
- MYRIP (myosin VIIA and Rab interacting protein)
- MOXD1 (monooxygenase DBH like 1)
- PCSK2 (proprotein convertase subtilisin/kexin type 2)
- KLKB1 (kallikrein B1)
- RMI2 (RecQ mediated genome instability 2)
- MTNR1B (melatonin receptor 1B)
- SEMA5A (semaphorin 5A)
- TAFA2 (TAFA chemokine like family member 2)
- SLC29A3 (solute carrier family 29 member 3)
- MBOAT7 (membrane bound acylglycerophosphatidylinositol O-acyltransferase MBOAT7)
- ARAP2 (ArfGAP with RhoGAP domain, ankyrin repeat and PH domain 2)
- MVB12B (multivesicular body subunit 12B)
- FTO (FTO alpha-ketoglutarate dependent dioxygenase)
- NAP1L1 (nucleosome assembly protein 1 like 1)
- AUTS2 (activator of transcription and developmental regulator AUTS2)
- BMP2 (bone morphogenetic protein 2)
- GREB1 (growth regulating estrogen receptor binding 1)
- IFI16 (interferon gamma inducible protein 16)
- CHRNA3 (cholinergic receptor nicotinic alpha 3 subunit)
- NMNAT2 (nicotinamide nucleotide adenylyltransferase 2)
- TWIST1 (twist family bHLH transcription factor 1)
- ACKR1 (atypical chemokine receptor 1 (Duffy blood group))
- RICTOR (RPTOR independent companion of MTOR complex 2)
- UMODL1 (uromodulin like 1)
- CAMK2A (calcium/calmodulin dependent protein kinase II alpha)
- PYROXD2 (pyridine nucleotide-disulphide oxidoreductase domain 2)
- GCH1 (GTP cyclohydrolase 1)
- CAMK1D (calcium/calmodulin dependent protein kinase ID)
- RSU1 (Ras suppressor protein 1)
- CEP72 (centrosomal protein 72)
- RASGEF1A (RasGEF domain family member 1A)
- KRABD1 (KRAB domain containing 1)
- MPRIP (myosin phosphatase Rho interacting protein)
- CCR3 (C-C motif chemokine receptor 3)
- DCC (DCC netrin 1 receptor)
- PSMG4 (proteasome assembly chaperone 4)
- COL4A1 (collagen type IV alpha 1 chain)
- CYP8B1 (cytochrome P450 family 8 subfamily B member 1)
- SLC22A23 (solute carrier family 22 member 23)
- NBEAL1 (neurobeachin like 1)
- SLC27A5 (solute carrier family 27 member 5)
- MDGA2 (MAM domain containing glycosylphosphatidylinositol anchor 2)
- MATK (megakaryocyte-associated tyrosine kinase)
- SPTB (spectrin beta, erythrocytic)
- CTCFL (CCCTC-binding factor like)
- PRM1 (protamine 1)
- GDAP1 (ganglioside induced differentiation associated protein 1)
- C8orf34 (chromosome 8 open reading frame 34)
- ACMSD (aminocarboxymuconate semialdehyde decarboxylase)
- WHRN (whirlin)
- SERPINA12 (serpin family A member 12)
- SGCZ (sarcoglycan zeta)
- GPC6 (glypican 6)
- DAPL1 (death associated protein like 1)
- LNPK (lunapark, ER junction formation factor)
- C16orf96 (chromosome 16 open reading frame 96)
- CHL1 (cell adhesion molecule L1 like)
- ACKR2 (atypical chemokine receptor 2)
- ERBB3 (erb-b2 receptor tyrosine kinase 3)
- ZNF446 (zinc finger protein 446)
- SHANK2 (SH3 and multiple ankyrin repeat domains 2)
- TUBGCP6 (tubulin gamma complex component 6)
- ARHGAP11A (Rho GTPase activating protein 11A)
- CSMD1 (CUB and Sushi multiple domains 1)
- IGSF9B (immunoglobulin superfamily member 9B)
- DSCAM (DS cell adhesion molecule)
- NOTCH4 (notch receptor 4)
- DYNC1I1 (dynein cytoplasmic 1 intermediate chain 1)
- ZPR1 (ZPR1 zinc finger)
- TMEM229B (transmembrane protein 229B)
- SAMD13 (sterile alpha motif domain containing 13)
